# Pharmacogenomics_Paediatric

Organism: Homo sapiens
Source: PanelApp Australia gene panels (green: diagnostic grade; amber: borderline; red: low evidence)

This panel is under development, to be used by the Australian Genomics Acute Care Flagship.

Genes on the panel (15):
- TPMT (thiopurine S-methyltransferase): green, (biallelic; {Thiopurines, poor metabolism of, 1}, MIM#	610460; Azathioprine) PMID:21270794 PMID:23422873
- POLG (DNA polymerase gamma, catalytic subunit): amber, (biallelic; Alpers syndrome) PMID:20138553
- CYP3A5 (cytochrome P450 family 3 subfamily A member 5): green, (monoallelic; Tacrolimus) PMID:25801146 PMID:25201288
- RYR1 (ryanodine receptor 1): green, (monoallelic; {Malignant hyperthermia susceptibility 1}	145600) PMID:30499100
- MT-RNR1 (mitochondrially encoded 12S RNA): green, (mitochondrial; Gentamicin toxicity)
- CACNA1S (calcium voltage-gated channel subunit alpha1 S): green, (monoallelic; {Malignant hyperthermia susceptibility 5}, MIM#	601887) PMID:30499100
- CYP2D6 (cytochrome P450 family 2 subfamily D member 6 (gene/pseudogene)): green, (other; Codeine, tramadol, oxycodone) PMID:18406467 PMID:24458010
- NUDT15 (nudix hydrolase 15): green, (monoallelic; {Thiopurines, poor metabolism of, 2}	616903; Azathioprine) PMID:21270794 PMID:23422873
- HLA-A (major histocompatibility complex, class I, A): green, (monoallelic; Carbamazepine)
- CYP2C19 (cytochrome P450 family 2 subfamily C member 19): green, (other; Voriconazole) PMID:27981572 PMID:26616742
- VKORC1 (vitamin K epoxide reductase complex subunit 1): green, (monoallelic; Warfarin resistance, MIM#	122700) PMID:21900891 PMID:28198005
- DPYD (dihydropyrimidine dehydrogenase): amber, (other; Fluoropyrimidine) PMID:29152729
- CYP2C9 (cytochrome P450 family 2 subfamily C member 9): green, (monoallelic; Warfarin sensitivity, MIM#	122700; Phenytoin) PMID:25099164 PMID:21900891
- HLA-B (major histocompatibility complex, class I, B): green, (monoallelic; Carbamazepine; Oxcarbamazepine) PMID:25099164 PMID:23695185
- G6PD (glucose-6-phosphate dehydrogenase): green, (x-linked; Haemolytic anemia, G6PD deficient (favism), MIM#	300908)

Parent terms: is a Screening
